# TG(22:5(4Z,7Z,10Z,13Z,16Z)/20:1(11Z)/18:4(6Z,9Z,12Z,15Z))

Organism: Homo sapiens
Source: Harmonizome dataset HMDB Metabolites of Enzymes
Set type: metabolite
Association: protein-metabolite associations by manual literature curation
Measurement: association by literature curation

Genes (34):
- MOGAT1 (monoacylglycerol O-acyltransferase 1)
- PNPLA4 (patatin like domain 4, phospholipase and triacylglycerol lipase)
- P4HB (prolyl 4-hydroxylase subunit beta)
- MTTP (microsomal triglyceride transfer protein)
- CPT1B (carnitine palmitoyltransferase 1B)
- APOA5 (apolipoprotein A5)
- MGLL (monoglyceride lipase)
- DGAT2 (diacylglycerol O-acyltransferase 2)
- CD36 (CD36 molecule (CD36 blood group))
- CES1 (carboxylesterase 1)
- MOGAT3 (monoacylglycerol O-acyltransferase 3)
- APOB (apolipoprotein B)
- PNLIPRP1 (pancreatic lipase related protein 1)
- LPL (lipoprotein lipase)
- APOE (apolipoprotein E)
- APOA4 (apolipoprotein A4)
- LIPC (lipase C, hepatic type)
- LIPF (lipase F, gastric type)
- LIPA (lipase A, lysosomal acid type)
- DGAT1 (diacylglycerol O-acyltransferase 1)
- LIPG (lipase G, endothelial type)
- PLB1 (phospholipase B1)
- MOGAT2 (monoacylglycerol O-acyltransferase 2)
- CPT1A (carnitine palmitoyltransferase 1A)
- APOC3 (apolipoprotein C3)
- PNLIP (pancreatic lipase)
- PNPLA3 (patatin like domain 3, 1-acylglycerol-3-phosphate O-acyltransferase)
- CPT2 (carnitine palmitoyltransferase 2)
- PNLIPRP2 (pancreatic lipase related protein 2 (gene/pseudogene))
- LIPE (lipase E, hormone sensitive type)
- APOA1 (apolipoprotein A1)
- CEL (carboxyl ester lipase)
- SLC27A1 (solute carrier family 27 member 1)
- CETP (cholesteryl ester transfer protein)

Link: http://www.hmdb.ca/metabolites/HMDB54999
